# STK32C (serine/threonine kinase 32C)

Organism: Homo sapiens
Source: KEA3, ARCHS4.coexp library
Content: genes co-expressed with the kinase across public RNA-seq samples

Co-expressed genes (300):
OR2H1, CEND1, CPLX1, MAPRE3, PPP1R12C, TBC1D3B, KIF1A, LMTK3, ADGRL1, TBC1D26, SPATA31C1, PRNT, IQSEC2, CABS1, GOLGA6L3P, RANGAP1, PPP2R2C, NYAP1, DRICH1, MAP3K10, RNF148, LELP1, CTAGE1, TBC1D3, SNAPC2,
CALM3, LGI3, SPATA19, EIF4BP8, HCN4, MROH5, NRARP, EVX1, STPG3, PRR30, OR7E156P, MS4A14, HLA-F, GARIN2, SYN1, REXO1, DNM1, GOLGA6D, H2AP, KCNQ2, ATP6V0C, UBQLN3, KLC2, TP53TG3HP, SLC17A7,
CASKIN1, AGAP2, SCAMP5, PLEKHM2, HDAC11, CLIP3, ACTRT2, CFAP144P1, CLK2P1, LMNTD2, IQCF6, TSSK6, TMEM151B, SNPH, EVI5L, FAIM2, GOLGA2P6, CST8, NCS1, STX1B, SLC25A23, PRKCG, MEX3B, SORBS3, KCNH3,
GOLGA6A, TMCO5B, PHF1, AXDND1, RAB3A, OR5E1P, GOLGA2P9, DLG4, TMEM31, PRM3, MARCHF10, SRRM5, TBC1D28, ZDHHC19, GRIN1, KCNAB2, SLC25A22, TMEM191B, NRXN2, PCSK4, TSSK2, SMCP, ADGRB1, GARIN1B, LRTM3,
SPATA31D5P, SPTBN2, GOLGA8O, ASPNAT, SPPL2C, CHD5, GOLGA6C, KIF2B, AP2A1, ATP1A3, GOLGA6L7, GARIN4, JPH4, VN1R32P, LINGO1, AGAP3, MTND5P34, RPH3A, ADAM6, ETNK2, SLC25A1P3, TXNDC2, FNDC8, TNP2, SPATA31C2,
CAMTA2, SYP, ADAM11, TBC1D3G, GOLGA6L5P, PPP1R2C, HCN2, PSD, EVX2, PHF24, UBE2DNL, LYNX1, LRP3, ZCCHC13, RARA, SULT4A1, FAM186A, AGAP13P, CCDC63, GTSF1L, ZMYND15, UBE2U, NGEF, PACSIN1, CA11,
GOLGA8T, DUSP21, ASPDH, RTP5, SYNGR1, HOMER2P2, GOLGA6L10, TRIM42, FNDC11, MAPK8IP3, ABHD8, PRM1, GOLGA8F, TMEM191A, PDZD4, PRKAR1B, H1-9P, SLC6A10P, SMKR1, CAMK2A, CCDC196, SLC8A2, LRRC52, LMTK1, SPATA31A5,
NT5DC4, SPEM1, PALM, SPATA31F2P, DNAAF3, PRSS37, CPLX2, ST6GALNAC2, GARIN5B, TTLL8, IGHV3-42, TCP11, RAB6B, ZNF646, ADGRB2, SPATA31D1, ODF1, BPIFA3, PFN3, ABR, RNF151, UNC5A, GOLGA6L22, NEFHP1, FAM187B,
GTF2IP12, BRSK1, SPANXN1, GOLGA6L6, MGAT5B, OR11K1P, SPATA32, TSKS, TPPP, NPIPB6, UBQLNL, RGS22, KNDC1, ZNF513, ACTL7B, GARIN6, ACTRT1, MAPK8IP1, SPATA3, STMN3, SPANXN5, CALR3, PNMA8B, KRT33A, SPATA31F1,
GRINA, FUNDC2P2, ACSBG2, NPIPB4, PDXP, FBXL16, GOLGA6L2, TBC1D3P1, LRRC4B, KLF16, TOLLIP, GIT1, CSNK1G2, SNCB, DDN, TSSK1B, ZBTB47, SUN5, FSCB, HOMER2P1, SPATA31D3, CBY2, RIMS3, TBC1D3F, H1-7,
PPP1R9B, KCNJ4, NCDN, CTXN1, FAM163B, TBC1D3P2, HSPA1L, CCDC185, TMEM191C, GDI1, SPATA31E1, PHYHIP, GRIK5, ATP13A2, NSUN4, GPR137, PIP5K1C, GIGYF2, PPFIA3, KCNJ9, GARIN3, HPCA, TPPP2, NPIPB7, CIMAP1D,
DNAJB8, LRRC37A6P, KCTD17, TESK1, CDK5R2, GOLGA6L17P, SOX30, GOLGA6B, DGKZ, CDIP1, GTF2IP20, AKAP4, SPATA31A3, CCDC188, TNP1, SEPTIN5, NRGN, NUP210P1, SPZ1, SLC6A17, DNAJC4, SPATA31A1, RUNDC3A, MAPK8IP2, DIRAS1
